Set: PMC8766444-41598 2022 4939 MOESM1 ESM.docx-0-JAK2 JAK2
Species: Homo sapiens
Database: Enrichr library Rummagene kinases
Study: PMC8766444
Set type: gene sets mined from supplementary tables of open-access papers
Resource: https://rummagene.com/

Genes (11):
JAK3, KDM6A, KIT, KMT2A, KRAS, MPL, NOTCH1, NPM1, NRAS, PDGFRA, PHF6
